Murine cytomegalovirus (strain Smith): curated Gene Ontology annotations
Source: UniProt-GOA
Evidence codes: EXP inferred from experiment; IPI physical interaction; ISS sequence or structural similarity

host cell cytoplasm (cellular component, GO:0030430)
- M97 (Serine/threonine protein kinase M97): located in, EXP PMID:32973148

host cell nucleus (cellular component, GO:0042025)
- M97: located in, EXP PMID:32973148

protein binding (molecular function, GO:0005515)
- RIR1 (Ribonucleoside-diphosphate reductase large subunit-like protein): enables, IPI with UniProtKB:Q62172 PMID:18287053
- M52 (Packaging protein UL32): enables, IPI with UniProtKB:H2A2T2 PMID:19730696
- m48.2 (Small capsomere-interacting protein): enables, IPI with UniProtKB:H2A2B7 PMID:19730696
- M50 (M50 protein): enables, IPI with UniProtKB:D3XDR2 PMID:19730696; enables, IPI with UniProtKB:H2A1V7 PMID:19730696; enables, IPI with UniProtKB:H2A1V9 PMID:19730696
- M85 (Uncharacterized protein): enables, IPI with UniProtKB:D3XDN8 PMID:19730696

protein serine kinase activity (molecular function, GO:0106310)
- M97: enables, ISS
